Organism: Drosophila melanogaster
Source: Alliance of Genome Resources disease annotations
Evidence codes: IEA electronic annotation

Associated genes (9):
- bnl (branchless): implicated via orthology, IEA based on FGF4 (Hsa)
- btv (beethoven): implicated via orthology, IEA based on DYNC2H1 (Hsa)
- CG3769 (uncharacterized protein): implicated via orthology, IEA based on DYNC2LI1 (Hsa)
- CG5359 (uncharacterized protein): implicated via orthology, IEA based on DYNLT2B (Hsa)
- CG7276 (uncharacterized protein): implicated via orthology, IEA based on DYNLT2B (Hsa)
- Etl1 (Etl1): implicated via orthology, IEA based on Smarcad1 (Mmu)
- IFT52 (Intraflagellar transport 52): implicated via orthology, IEA based on IFT52 (Hsa)
- in (inturned): implicated via orthology, IEA based on INTU (Hsa)
- Oseg5 (Outer segment 5): implicated via orthology, IEA based on ift80 (Dre)

Further genes annotated to more specific terms (6):
- CG15701 (uncharacterized protein)
- IFT43 (Intraflagellar transport 43)
- Oseg2 (Outer segment 2)
- Oseg4 (Outer segment 4)
- Oseg6 (Outer segment 6)
- rempA (reduced mechanoreceptor potential A)

Disease: asphyxiating thoracic dystrophy
A bone development disease characterized by skeletal abnormalities and resulting in difficulty in breathing caused by mutations that result in ciliopathy.
Identifier: DOID:0050592
Synonyms: asphyxiating thoracic dystrophy (ATD); Jeune's syndrome; Jeune syndrome; Jeune thoracic dysplasia; Jeune thoracic dystrophy; short rib-polydactyly syndrome
Parent terms: is a polydactyly; is a syndrome; is a osteochondrodysplasia; is a Multiple Abnormalities
Child terms with annotated genes: short-rib thoracic dysplasia 18 with polydactyly (1); asphyxiating thoracic dystrophy 1 (1); asphyxiating thoracic dystrophy 2 (1); asphyxiating thoracic dystrophy 3 (2); asphyxiating thoracic dystrophy 5 (1); short-rib thoracic dysplasia 7 with or without polydactyly (1); short-rib thoracic dysplasia 10 with or without polydactyly (1); short-rib thoracic dysplasia 8 with or without polydactyly (1); short-rib thoracic dysplasia 9 with or without polydactyly (1)
